Gene set: PMC2937064__F4
Species: Homo sapiens
Database: Harmonizome dataset PFOCR Pathway Figure Associations 2023
Description: Reactive oxygen species, UV light or other genotoxic stresses, that induce DNA damage, principally, double-stranded breaks, is detected by the MRE11-RAD50-NBS1 complex, which in turn activates ATM (Pathway Figure Optical Character Recognition, )
Study: PMC2937064
Link: https://pfocr.wikipathways.org/figures/PMC2937064__F4.html
Set type: pathway

Genes (7):
ATM, BAX, CD28, IGF1, IGFBP3, MTOR, XPC
